# Prostate_Nadiminty06_50genes_UpRegulated

Organism: Homo sapiens
Source: GeneSigDB
Tissue: Prostate
Study organism: Human
Platform: Custom cDNA Array
Source paper: PMID 16533764, Table11

Table 1. Top 50 up-regulated genes

Genes (50):
GATAD1, ACTG2, FCMR, THBS1, SORL1, GALNT1, EDNRB, TCN2, IL18, DNMT3A, CTNNB1, RUNX2, ENG, A2M, PIK3CD, SLC25A5, SPIB, ITGA7, ZC3H14, USP9X, HUWE1, SPP1, NRP2, ACVR2A, FGFR2,
TAF1, RAB6A, MAL, GPER1, TUBA4A, ABCB7, UBA1, SHC1, CYP2D7, GNB2, CTSH, DYRK2, CDH11, RAB1A, SLC35B1, FOSL2, DAG1, MTSS1, UBE3A, ELK3, MFSD11, WIF1, DDX3X, SLC25A4, SRSF7
